Organism: Homo sapiens
Source: DISEASES (Jensen lab), knowledge channel; confidence from 1 to 5

Genes annotated directly (1):
- MUTYH (mutY DNA glycosylase): confidence 5, MedlinePlus

Term: familial adenomatous polyposis 2
A familial adenomatous polyposis that has material basis in homozygous or compound heterozygous mutation in the MUTYH gene on chromosome 1p34.
Identifier: DOID:0080410
Synonyms: Colorectal Adenomatous Polyposis, Autosomal Recessive; FAP2; multiple colorectal adenomas, autosomal recessive; mutyh-associated polyposis; MUTYH-related attenuated familial adenomatous polyposis; MUTYH-related attenuated familial polyposis coli
Parent terms: is a familial adenomatous polyposis; is a autosomal recessive disease
